Organism: Homo sapiens
Source: Harmonizome dataset GeneRIF Biological Term Annotations
Set type: biological term
Association: gene-biological term associations from literature-supported statements describing functions of genes
Measurement: association by literature curation

Genes (15):
- APCS (amyloid P component, serum)
- ATF2 (activating transcription factor 2)
- CRP (C-reactive protein)
- HGF (hepatocyte growth factor)
- IL2 (interleukin 2)
- KCNJ3 (potassium inwardly rectifying channel subfamily J member 3)
- MAPK14 (mitogen-activated protein kinase 14)
- MAPKAPK3 (MAPK activated protein kinase 3)
- MPV17 (mitochondrial inner membrane protein MPV17)
- NQO1 (NAD(P)H quinone dehydrogenase 1)
- NR1H3 (nuclear receptor subfamily 1 group H member 3)
- PPARG (peroxisome proliferator activated receptor gamma)
- SERPINE1 (serpin family E member 1)
- SLC15A1 (solute carrier family 15 member 1)
- TF (transferrin)

Set: pharmaceutical
